chloroplast photosystem II
Arabidopsis thaliana, Gene Ontology annotations

An integral chloroplast membrane complex containing the P680 reaction center. In the light, PSII functions as a water-plastoquinone oxidoreductase, transferring electrons from water to plastoquinone.

Identifier: GO:0030095
Parent terms: is a photosystem II; is a chloroplast thylakoid membrane protein complex
Aspect: cellular component
Evidence codes: TAS traceable author statement

Genes annotated directly (1):
- NPQ1 (non-photochemical quenching 1): part of, TAS PMID:11058750
